Organism: Mus musculus
Source: Enrichr library MGI Mammalian Phenotype Level 4 2024
Set type: genes associated with a phenotype
Resource: http://www.informatics.jax.org/

Genes (11):
- Icmt (isoprenylcysteine carboxyl methyltransferase)
- Eloa (elongin A)
- Slc7a7 (solute carrier family 7 (cationic amino acid transporter, y+ system), member 7)
- Rxra (retinoid X receptor alpha)
- Fam20b (FAM20B, glycosaminoglycan xylosylkinase)
- Ptk2 (PTK2 protein tyrosine kinase 2)
- Tgfb1 (transforming growth factor, beta 1)
- Dnm1l (dynamin 1-like)
- Bmp4 (bone morphogenetic protein 4)
- Nf1 (neurofibromin 1)
- Men1 (multiple endocrine neoplasia 1)

Gene set: Delayed Hepatic Development MP:0000597
